Gene list: haptoglobin
Species: Homo sapiens
Database: Harmonizome dataset GeneRIF Biological Term Annotations
Set type: biological term
Association: gene-biological term associations from literature-supported statements describing functions of genes
Measurement: association by literature curation

Genes (40):
LGALS1, CCR2, C3, CAT, APOA1, CEBPD, LGALS3, APOC3, CSNK2A1, GSTM1, MIR18A, F2, GPX1, EPO, ENPP3, SERPINA1, CD163, B2M, IL6, ACE, CFH, GSTT1, HBA1, SAA1, PRKCD,
HDAC1, PLAU, FGG, APOE, CP, TTR, HP, TF, SOD2, APOC1, HPR, APCS, SERPINF1, APOA4, ACP1
